Organism: Homo sapiens
Source: Rat Genome Database disease ontology annotations
Evidence codes: IAGP association of genotype and phenotype

Genes annotated directly (1):
- GRIK2 (glutamate ionotropic receptor kainate type subunit 2): IAGP from ClinVar; IAGP from OMIM; IAGP from ClinVar PMID:17847003; 1 more

Disease: NEURODEVELOPMENTAL DISORDER WITH IMPAIRED LANGUAGE AND ATAXIA AND WITH OR WITHOUT SEIZURES
This disease is characterized by axial hypotonia and global developmental delay apparent in early infancy.
Identifier: DOID:9005714
Synonyms: NEDLAS
Parent terms: is a epilepsy; is a Neurodevelopmental Disorders; is a Ataxia; is a language disorder
